Organism: Macaca mulatta
Source: Gene Ontology annotations
Aspect: biological process
Evidence codes: IEA electronic annotation

Genes annotated directly: involved in, IEA (4):
TOMM7 HSPA1L FBXW7 PRKAA1

GO term: positive regulation of protein localization to mitochondrion
Any process that activates or increases the frequency, rate or extent of protein localization to mitochondrion.
Identifier: GO:1903749
Parent terms: is a regulation of protein localization to mitochondrion; is a positive regulation of protein localization
Regulates: positively regulates protein localization to mitochondrion
